Organism: Homo sapiens
Source: GTRD 20.06 (part 3 of 7)
Method: at least one ChIP-seq meta-cluster of the factor in the promoter, -1000 to +100 bp from the transcription start site

Bound genes, continued:
CDC27, SCAMP3, HERC3, TOX-DT, ENSG00000283064, NAT10, SVBP, IL5, MIR148A, ADGRG1, SAA2-SAA4, MIR548AT, DNAJC18, GFPT1, RABGAP1L, TNIK, ENSG00000229836, ZNF84-DT, CKS1B, TTC8, BORCS5, KHDRBS1, MFN1, SPTY2D1, TSLIG3B,
IMPDH2, RN7SL121P, DNAJC4, ENSG00000257327, ZNF225, ENSG00000236617, C1orf115, ELAPOR1, BARX2, ITFG2-AS1, FAM53A, ZNF568, AL441943.1, COL22A1, AZIN1, LINC00536, ENSG00000260005, MTCO2P12, NKILA, ASGR1, RNASEL, DDHD2, AC117394.2, ENSG00000233008, ATF2,
SERTAD3-AS1, XTBD1, AC073316.1, ENSG00000262560, MCM9, ENSG00000200091, LGR5, PRPF39-DT, PSTPIP2, MED12L, ALKBH5, COQ8B, RIPPLY2, MYL6B, LINC01562, KLHL6-AS1, EXTL3, LINC00856, AC110716.1, URM1, MTCO3P11, HEBP1, SMARCD2, BPIFB9P, LINC00494,
LAMTOR4, C5orf63, AC068790.6, TDRD12, MIR210, PLEKHG5, SLC27A2, ICMT-DT, ARMC6, ENSG00000004866, OSBPL10-AS1, AC245884.9, NUP42, TMEM30A-DT, SLAMF1, ASZ1, AC011445.1, C12orf75, LINC01082, LINC01623, RHOD, RNPC3-DT, LOC105377155, ENSG00000259121, GTPBP3,
HMGN1P10, HILPDA-AS1, WDR75, PTPRU, DNMT3A, ALG13, INPP5B, AC104985.1, CHKB-DT, TRAK2, COTL1, SMO, HAT1, HTR7, AC004156.1, ENSG00000275157, RRAGD, PLD3, LINC02984, ENSG00000254780, AC011455.1, PPCS, SMPDL3B, SNORD115-3, MAD1L1,
AC005046.1, LINC03043, ZNF514, LINC02175, TIMM9, MSANTD2, AK5, SCRN3, AC008937.1, ENSG00000246560, POLE2, ENSG00000243501, EDIL3, GPS2, CENPI, SLC38A9, ENSG00000223825, PAK1, ATAD2B, DDX55, ENSG00000235617, VTN, ENSG00000237436, SH3BP5-AS1, PHF11,
AC245014.3, CSPG5, ENSG00000255568, FAHD1, C12orf60, GPR3, ENSG00000274798, ZNF285, LOC124900344, SPAST, MRPS12, FMNL3, CLCC1, PLSCR4, RGS20, CRYZL2P-SEC16B, ENSG00000172912, ADA, ZNF525, AC007952.6, NMNAT1, ZNF808, ODF2, AL121748.1, CLNS1A,
NSMF, LINC01350, METAP1, RPL22P2, AKT2, H4C11, ZSWIM1, ESRP2, COBL, SNHG12, LOC105374328, AC027307.3, RNF11, TOX2, ENSG00000271443, LOC100507250, MEAF6, PCDH7, ENSG00000268575, AL590705.1, AL358332.1, MID1IP1, KDM3B, TRBJ2-3, SPAG7,
HCG11, RNA5SP277, LZTS3, PANX1, BCL11A, VAPA, LINC01635, SPAG1, AC021087.4, MAPRE2, SNTB1, SGK1, JADE2, LTBP4, RPL23AP21, TNRC18, MIR153-1, AL512288.1, CAPSL-DT, ENSG00000283233, PI3, MAPK6, ETV1, CS, RERE,
NFYA, VASH2, ENSG00000275674, ENSG00000270177, AP000781.1, ENSG00000227055, RPS3P5, C1orf53, ENSG00000227742, TRAV13-1, SLFN12L, WSB2, ZNF169, C2orf68, NOA1, AL359258.2, P4HTM, SLC9A7P1, CNIH1, ADAMTSL5, ENSG00000237494, DCTN2, PPP3CA, CAMK2N2, MPC1,
PLEKHO2, ELAVL3, ANKRD36BP2, LINC02253, S1PR4, SMAGP, P4HA2, TSSK6, PLA2G4E-AS1, CAPN10, RMRP, TRIM16, SNORD105, ATP8A1, IVD, CDK8, LENG9, ENSG00000268163, LUC7L3, LOC101927687, NSD1, INPP5J, LTK, LMBRD1, SURF6,
SENP6, ENSG00000268186, DAO, IGDCC4, TRNT1, PDCD10, YWHAQP9, PAQR9-AS1, RNF152, NR3C2, TNFRSF10A-DT, MCAT, LINC00486, HES7, RNF6, AC247036.1, ENSG00000258446, RNF168, PTPN2, USP18, CDAN1, SLX4IP, TRPC3, ENSG00000204365, PIGZ,
SLC39A8, ENSG00000278050, KIF2C, BRK1, ZYX, AC112907.3, AC015813.1, RUNDC3A, CHST12, AKAP19, MPZ, ENSG00000235857, FAM86EP, ENSG00000254974, ELANE, SPTSSB, AHCYL2, GPR161, RNF214, ENSG00000228262, NPAS3, TMCC2, HIC2, MELK, PRKCH-AS1,
ZNF850-DT, ENSG00000225513, PABPC1, BCLAF1, ANAPC7, MFSD12, GDF5, ZNF429, POGLUT3, RN7SL183P, NPR3, PALS2, ENSG00000260608, ENSG00000234685, DHX34, ATP2C1, PTPN4, PLEKHB1, PXMP4, C11orf52, HAP1, SYNM, TNFAIP3, LOC124904478, EPPK1,
TAF1D, PDPK2P, MIR3659HG, ZNF607, TRIM69, LMF2, ENSG00000258179, ENSG00000266575, SUZ12, GJB6, ENSG00000263917, TINAGL1, OSTCP1, ENSG00000279253, DCAF15, FBXL5, MVB12A, MSH6, ZNF586, ZNF230, EDRF1-DT, NACA4P, PRKCQ, GNAI3, IL15RA,
CRABP1, MCCC2, CBFA2T3, SIX4, NXPH4, ENSG00000235200, LNCATV, AC009509.2, ARHGEF2-AS2, SMKR1, FLNB, RRAGB, FRAT1, PAM, CYP2U1-AS1, GDF15, SCARA3, OSGEPL1, RHCE, NEK7, PBLD, ENSG00000268858, CD3E, P3H1, RTF1,
HMCES, HAPSTR2, ENSG00000274827, GCM2, GYS1, CPNE7, MFSD8, SHARPIN, PPIB, NFAT5, ACBD5, INIP, ENSG00000229140, SLC71A1, TMEM121, DMAC2, DBIL5P, TGFB1I1, AL031665.2, ENSG00000280265, ENSG00000272916, MIR4430, AC010680.2, FANCD2, LINC01411,
TAX1BP1-AS1, MAP1B, NUBP1, HSD52, PIGV, PHF8, ARL6IP6, TEAD3, CCDC7, MRC1, TFRC, KCNS2, ARFGEF1, RN7SL678P, ENSG00000273084, AC022144.1, RPL23AP51, CSMD1, TTC13, ENSG00000281010, ENSG00000272006, VAC14, RN7SKP123, CSRP3, ARID3C,
ENSG00000232946, ENSG00000253582, MIR4515, TMEM209, ENSG00000183663, AF131216.4, SLCO4C1, RIC8A, SRRD, ENSG00000236643, ENSG00000280419, ENSG00000226972, CDCA3, IL18R1, USP14, ENSG00000239917, TARS2, TRIOBP, LINC02288, LDLRAD1, TYK2, TMEM14B, GNAO1-DT, BRMS1L, ENSG00000237517,
CSTF1, CCDC51, DUSP19, CPED1, BDNF, CARS2, AIRIM, TNC, ENSG00000254635, PPIF, CEP162, WDR54, CPN2, AL035404.2, CDC42EP4, TLCD5, FOXK2, SETX, ANKEF1, ENSG00000269139, ZNF791, RAC3, UGT1A1, PXK, PHLDA2,
IFFO2, ENSG00000250921, C1GALT1C1, ART4, WASL-DT, ENSG00000260828, ENSG00000235214, PROSER1, ENSG00000279845, PNP, CDC50B, HIF1AP1, RPL26P30, LOC124904631, POLR2D, CXorf38, BRD9P1, LINC01825, ZNF702P, ENSG00000255427, SLC2A9-AS1, ERI1, FAR2, ENSG00000283625, ADCY4,
ENSG00000063587, SPINT1-AS1, JOSD2, ARL6IP1, ENSG00000260742, ENSG00000217643, ENSG00000225864, TGFBRAP1, GTF2F2, RN7SL153P, ADGRL2, MRPS10P2, AL592295.4, ENSG00000223473, GNB1, AJM1, H2BC10, SBNO2, CSNK1A1P1, VPS13A, RPL39, NBPF15, ENSG00000249738, UCHL3, ENSG00000261804,
WWP1, LINC00957, PSORS1C1, ENSG00000228806, AC026803.2, AC104411.1, GJC1, CAT, ADPRM, HMG20A, FCHO1, SPC24, LIPT1, ENSG00000263063, ENSG00000233966, THSD4, MBD5, KYAT3, GATA3, PLK3, TNPO2, SCCPDH, HSD17B7, ENSG00000231881, RNF7,
ENSG00000225981, TENT4B, COPS4, ENSG00000280225, DNAJB2, ENSG00000222744, KPNA2, RN7SKP15, RPRML, SIRT1, L3MBTL1, CYYR1-AS1, CASP8AP2, AL050327.1, TEX14, ENSG00000279009, ENSG00000252409, TSFM, ENSG00000279827, AC096920.1, TCF7L1, HMGB2, RBPJL, ENSG00000223508, SNED1,
PIGP, CFI, ENSG00000270504, KBTBD6-DT, ADARB1, ENSG00000159712, TMEM72-AS1, CD164L2, MAGI2-AS3, ZNF394, WDR48, ENSG00000225039, LINC01133, ASB1, CREM, TOP2A, AL138762.1, TMEM187, CDC20, ENSG00000279227, CXCL6, FXR1, SKIDA1, USP39, E2F3-IT1,
GSX1, TUBA1B, RRAGC-DT, SOFU1, HTRA2, AMPD3, AC097358.2, AC004771.4, PCMTD2, ENSG00000242573, NUTM2A-AS1, HOOK1, TEX264, LNCMB1, CPVL, FBXL19-AS1, PHRF1, EEF1AKMT1, HOOK2, NUAK1, ENSG00000275372, ENSG00000181135, AC002511.1, ZNF20, YPEL4,
CTSL, KDM5A, COL9A1, RNU6-245P, ZNF112, SLC25A45, SELENOH, THPO, ROMO1, WDR12, CCDC47, FANCB, KCNN2, LOC100421868, TSTD1, ENSG00000263293, ENSG00000273217, RBM3, RAB3D, FBXO15, MFN2, CHN2, FAM229A, RAD21, CD99L2,
HMGN2, CADPS, EIF2S1, EGFL7, ANKRD13D, NDUFB2-AS1, ENSG00000267422, CDC42SE2, CBFA2T2, LARP1B, FANCE, CDK2, ENSG00000244171, ENSG00000275294, FASTKD3, AP001062.3, PKDCC, VAT1L, HLA-K, LRRC7, ZNF697, ENSG00000253434, LINC00896, PIDD1, LIMD2,
RAPGEF5, KMT5AP3, ENSG00000227710, GUSB, ZNF57, TALDO1, ENSG00000232142, NBN, LPAR1, AGR2, FAM171A1, MIR3936HG, CACNA1A, PANX2, ZRANB3, H4C13, FBXO4, PARVA, URAHP, BMS1P4, ZNF805, LINC00958, L3MBTL4, TRAV6, MEN1,
Z95114.4, BMP3, ITPRIPL2, ENSG00000270798, ENSG00000269014, PLBD1-AS1, SLC43A2, AL161729.1, ATP12A, MT-TK, SNORD49A, USP48, NOL8, AFAP1L2, MCIDAS, ZNF8, TRAIP, ENSG00000226472, CPLANE1, CNTNAP3, ENSG00000272410, MARCHF10, ENSG00000253299, POLM, CD40,
TCHP, CARMIL3, ZNF622, GDF9, CFAP119, ENSG00000172148, ENSG00000273049, LOC124904642, CEP57L1, GPHRB, IFT122, PITX1-AS1, ZRANB2-DT, SSR1, ENSG00000231369, AP001628.2, RPL17-C18orf32, STX16-NPEPL1, CMC2, ENSG00000233806, MTMR12, AL021878.2, CTDP1-DT, TMEM186, ITGB2,
CLP1, LOC102723701, RND3, MOGAT2, ZSCAN26, LINC01089, SBF2, DTD2, RPL31, GJA5, LOX, KIAA1217, ATP2B2, CRLS1, BLM, LEMD1-AS1, ZMIZ1, ENSG00000205433, ELK4, CRIP2, MIRLET7G, SACS, PRKAB1-AS1, CACNG6, ADPRHL1,
PPAT, MTFP1, LOC124903852, MON2, ZNF445, ENSG00000272146, CXorf58, RNVU1-21, TIPARP, ENSG00000204060, C4orf33, AC007731.3, LATS2, IQGAP2, ZNF230-DT, RNH1, PRCP, CRYZL1, ZNF83, DAZAP2, DEPDC5, QRICH1, ITPK1-AS1, ASRGL1, ERO1A,
ENSG00000250716, ZFP2, SAA2, TICAM2, RAD51D, GRN, LPAR5, ARHGAP1, CCDC6, SLC43A1, LINC02749, RWDD4, BTN2A3P, CCNYL1, TTC12, DCLRE1B, ACADVL, LPIN2, GPI, SLC43A3, S100A9, NCOR2, FAM111A, TP73, HSPA8P3,
CTNNA1, VPS13B-DT, LINC00707, PARD3B, RPL31P34, ACTN1, LOC124900430, SMARCB1, ACOT7, PLXDC2, RPIA, HARBI1, S1PR2, ENSG00000169084, KCTD12, ENPP2, PRSS8, AL035252.3, IKZF2, HMG20B, ENSG00000222005, ENSG00000227081, ALPG, RNU4-15P, THUMPD3-AS1,
MIR132, CZIB, NRAV, SFN, LOC101928253, UNC80, TK2, L3MBTL3, MT1G, KCNQ4, BCOR, LMO1, PDGFB, EOLA1, AC116035.1, MRPS14, C20orf203, TAPBPL, PROX1, ENSG00000223847, AC090181.2, CRAT37, FEZ2, ATP1A2, ZNF765,
PSMG4, AC107029.2, B4GALT4, EVA1A, CHORDC1, ADAM28, ENSG00000280233, RNU11-3P, ENSG00000252550, LINC02099, ENSG00000227773, RNY4P16, ENSG00000235549, NANOGP3, GSE1, ACSS2, CALHM3, FAM209A, SDR16C5, LIPT2, GNL1, AL662844.4, ITPR1-DT, MIR4295, IDH1-AS1,
RUBCN, DCAF5, ENSG00000232355, ENSG00000249599, ENSG00000258130, ENSG00000220804, RPL32P4, PRDM10-DT, ACOT11, NDFIP1, BCL11B, MYLK, PHAX, PAX8, JARID2, LPP-AS2, IGSF9, ENSG00000232504, DEPDC1B, BMAL2, RNU6-41P, RGPD8, RALB, LINC00863, TRAJ7,
GPRIN2, AC104984.3, ZHX3, ENSG00000203441, GLIS3, ENSG00000275630, ENSG00000279838, RNU6-563P, CLDND1, EIPR1, SMIM26, CFAP52, OTX1, IRF4, AC005486.1, NCR3LG1, ATF6-DT, LINC02829, GNRHR2, LINC02017, VPS35, AC024267.6, HOXA13, TMEM98, BLTP1,
SPRY4, HLA-V, FLT3LG, KIAA1143, CORO1B, MORN2, GUSBP1, AIM2, PIK3IP1, TBCEL, SH3BGRL, RN7SL394P, ENSG00000265342, ENSG00000257135, AC005779.2, ENSG00000282988, SH2D3C, MT-TS1, COQ8A, LOC105372143, CAMSAP3, AC016598.1, C6orf120, TBC1D5, TMEM61,
ENSG00000254027, RNU7-25P, MT3, TRMT11, LINC00607, RNVU1-32, AC011352.1, TSHZ2, CAMK2B, RAB19, RTCA, DSN1, PTGES, MAP1LC3A, NHSL2, PGRMC2, RBM34, DCK, LINC02410, NKAP, UTP15, EFNA2, PTGER2, RNU6ATAC21P, SNORA81,
FAM76B, CEND1, SLBP, LINC00601, CFAP298, RNU6-477P, AL592424.1, AC092675.2, CHD5, EVI5L, PTENP1, AHI1, BBS10, SLC9A2, SNX18P27, PODXL2, ENSG00000227072, LGALS8, MATN1, SPAG8, DEDD2, RNF141, TTI1, ENSG00000268173, HERPUD2-AS1,
AC099541.1, PPME1, ABCB8, RINT1, PRKAB1, ATP11B, RBP1, CNOT9, DENND1B, TGFBR2, ENSG00000272192, RBBP7, FGF12-AS2, ACBD3, NRIP3, GLMN, CNR1, RPL26P27, ZNF134, FBXO43, SMTN, ENSG00000230061, AC005837.4, TRABD, AC009065.7,
CIB2, ZCCHC14, HARS2, ENSG00000233664, CCN4, CCDST, AC090826.2, H3-3B, EEA1, ZNF135, RSPRY1, ENSG00000272933, LOC100533706, RPS27L, PIAS4, SOCS1, C17orf100, FAM171B, MARCHF6-DT, SMURF2, CFLAR, BX649601.1, CFAP418, CCDC88B, FDPS,
PENK, GRB14, HDGFL2, AGBL2, AP001476.1, NDUFAF1, BUB3, DOHH, SH3BP5, ZNF484, ENSG00000258999, TJP3, CEROX1, ODAD3, THSD1, MRS2, ZNF234, SBK1, MRPS31P5, A4GALT, VIT, ZNF85, FOXRED2, REEP1, RPL37AP6,
WHR1, SELENBP1, ATXN7L2, TIGD7, CALML6, FAM169BP, PHTF2, BOLA3-DT, AP3M1, IMP3, OSCP1, LOC124905119, AP1M2, ZMYND10, KRTAP10-10, KRT18P57, TOR1AIP1, SDK1, LINC00678, HNRNPR, SERPINF1, CCM2L, LOC105376060, STAG2, LYPD1,
AL355482.1, KCNIP1, ASTILCS, SYK, UBOX5, RHOC, TMEM256, ENSG00000277142, FUZ, ATP10A, LINC01558, ZNF383, LINC01550, FAF1, AL731575.1, SPTBN2, MIR30A, AL139246.5, C16orf86, CLYBL, METTL18, ITGB3, CHAF1A, LOC124900351, SAT1-DT,
NEK5, ATF7-NPFF, AC083806.3, RIMS4, TPM4, SCG3, ERRFI1, TET2, ZNF529-AS1, CDC14B, ZFP28, AP002478.2, MCL1, ZNF566, ACRV1, LINC02174, ENSG00000236514, PYROXD2, ENSG00000176124, TMEM265, ENSG00000250519, ENSG00000231294, RAB13, CAPNS1, HLA-L,
NBPF19, AL589684.1, ZNF415, SLC5A2, PLA2G12A, PGM2L1, AC243547.2, RPL32P22, MIATNB, PHF10, DAPK1, MMP7, PAFAH1B1, INSRR, RHOB, TMEM131, FLNC-AS1, DNAJC1, SUPV3L1, ARHGAP9, AL353708.1, LINC02018, PPIEL, NEDD1, ENSG00000215296,
LMX1B, KCNG1, PWWP2B, JAG2, BMP8B, ENSG00000229338, GNG2, YAP1, LINC01925, CDC16, ENSG00000230039, OTULIN-DT, AC138932.2, CRACD, UBE2O, BZW2, SSNA1, ENSG00000271538, AC015795.1, ENSG00000253348, EPS15L1, CHRNB2, GJB3, C10orf95-AS1, ATPAF2,
IL11, SCG2, LOC101927993, LEF1, AC137590.2, POLR1A, ZNF829, RNA5SP351, ZNF833P, ENSG00000280186, TMEM60, ENSG00000279775, STEAP2, LOC124904544, IL10RB, ZNF747, ENSG00000270702, MEIOC, ENSG00000260498, SCAMP4, LOC100128334, ADCY5, LOC101927793, GPT, PRKCZ-DT,
MIR1285-1, POLL, CERS4, MIR548X2, PKD1P6, ELOVL5, PLSCR3, C9orf72, ITIH1, LY6D, MYO9B, AC015726.2, VBP1, ENSG00000130703, CMYA5, MIR148B, FASN, CYB561D2, ENSG00000260274, CTPS1, AL354861.2, MYL5, TMEM59, ENSG00000242136, ENSG00000261832,
FKBP5, PMS1, HMGCLL1, AGAP1, NAA50P2, AC132216.1, CTSV, DSP-AS1, AC091053.1, ACTG1, NEK3, SNORD12, SEC61G-DT, LOC101927609, NDOR1, TBK1, LSM6, VPS72, FBXW5, AL049874.3, ENSG00000258569, PCSK6, MFF, NHS, BRI3,
AC135050.6, NEK9, KRT19, LRRC3B, SH3BP4, FARS2-AS1, PM20D2, FAN1, AC008906.2, TRBJ2-6, MGAT4B, PLEKHG2, MRNIP, RFESD, AL445490.1, ENSG00000248334, DGKE, AC245041.2, ZNF473-AS1, MYEOV, CCN6, CACNA1C-AS4, GTF2IP4, EHBP1L1, BMP6,
AC002470.1, ALS2, RCAN3, EPB41L2, SCARA5, LINC01794, RAN, ALYREF, CLK2, AKR7A2, ACAA1, LRCH4, MIR130AHG, ENSG00000279164, SFPQ, CAVIN3, ST7-AS2, RPS18P4, EIF1AD, AL096828.1, PLEKHB2, LRRC8C, ENSG00000226284, AC022098.4, SEC24C,
SERPINH1, TRAV40, ENSG00000256148, MT1X, ENSG00000278988, LOC112268176, DNTTIP1, APBB3, ENSG00000196085, PARP9, TMEM245, C14orf119, KIRREL3-AS3, SOAT1, GALNT7-DT, CYLD, WNT5A-AS1, ENSG00000259867, MIR6784, TRIM52, PIKFYVE, RNU2-17P, BTN3A3, ENSG00000272081, QPCT,
HYOU1, NID2, NRSN2, CAMK2G, LOC124902769, SMG1P1, RNFT1-DT, RBPJ, ENSG00000223725, TP63, PHF6, DNAJC6, SNORA48, HAUS2, RHEX, STRADB, RASSF1, KCNMA1, TSNAX, DGKZ, TMEM205, CISD1, C1orf105, PLCB4, AC242426.2,
AC097372.1, RNF20, C1GALT1, AC008543.5, FBXL18, AGBL5, AC008957.3, RNU5A-1, RAB18, ENSG00000238094, CFAP36, DOC2A, MMP1, ISL1-DT, TMEM70, HERPUD2, MICU3, FAM168A, BTBD19, MIR4519, ENSG00000259316, DYNLT2, LINC01840, MGST1, ENSG00000232908,
ATPAF1, HSPA1A, LINC01111, TP53RK, TMEM51, RCL1, ENSG00000279407, ENSG00000279504, LOC124905068, ANK3, ENSG00000229107, AL157904.1, CA11, CEBPD, CBLC, PTPN21, TRMT5, RGS14, NOL4, TCP11L2, UICLM, ENSG00000265257, AL669970.2, AMIGO1, TRIM38,
USP36, ENSG00000258560, OSBPL3, OGFR, SLC39A14, ENSG00000237879, LINC02662, WWC2-AS2, AC078962.1, FIGN, ENSG00000229931, NUB1, LIFR-AS1, PPP2R5B, GGNBP2, RARRES1, B3GALNT1, ESPNL, RNF24, RPL10L, ALDH3B2, TRIM26, MAP6D1, STAT5B, ENSG00000280003,
Z99774.1, AKAP13, ASPHD1, ENSG00000248564, ACER2, NEUROG2, AC114271.1, AL163051.2, MYO6, RPP38, ANKRD31, SPATA4, VAMP8, AJUBA, SFXN4, ENSG00000251279, AGPAT2, ADAM22, MYO5B, PCLAF, RALGDS, LINC02828, TMCC1-DT, SNX19, BFAR,
ICAM5, MIR8077, TLCD3B, AC007656.2, SECTM1, KSR2, MTSS1, RFPL2, EPB41L5, ENSG00000213731, NACAD, ZNF274, MIR378D2HG, AL162595.2, AC002511.2, ENSG00000216657, EPHA7, TRPT1, ZNF148, ENSG00000274265, GALNT13, MTA3, SPAG5, NDUFA6, ENSG00000238251,
CYBA, GLYR1P1, FAM204A, HIF1A-AS3, COMMD7, TEDC2-AS1, ANKRD13C-DT, NPTXR, ENSG00000227663, ENSG00000206702, ST7L, EIF4E1B, SHISA3, LOC105372321, ATP23, LEPR, TMEM147, GPR156, TEAD2, C17orf67, HS6ST1, A1BG, POLQ, TMEM138, RPL5P7,
AC093916.1, ENSG00000226036, ENSG00000257355, ENSG00000231827, PTPRA, ENSG00000261461, AL157359.1, U47924.2, ZCCHC7, RAB25, TSPAN1, AC005280.1, PPP1CA, FAM217B, DPP9, DNM3, UBE2G2, MUC4, NOP9, ENSG00000257767, ENSG00000226989, POLR2C, CTSD, IFNLR1, HEATR5A,
RPL7, MT1IP, RCAN2, AL022724.2, CTCF, PSENEN, PLEKHA8P1, ANTXR1, PEX5, KIF23-AS1, PDXP-DT, CD2BP2, MAB21L4, ENSG00000197943, SPPL2C, MRPS31, IDUA, STAG3L4, DNA2, ENSG00000279650, TRIO, ZSCAN25, AC126755.3, NACC2, IL4I1,
SUN1, RN7SL200P, HSH2D, ENSG00000261427, ENSG00000270166, CELA3A, EP300-AS1, KCTD17, RNU6-826P, PCSK4, RPL23AP18, ENSG00000280362, SHTN1, ENSG00000229367, AL590714.1, ENG, DLG1-AS1, C21orf91, TUBB, IARS1, CCS, ENSG00000203546, MOCOS, AC133919.1, KDM5C,
SNORA24, CLN5, MDC1, FAM86C1P, AC011468.5, RNU6-1130P, CDK5RAP1, ENSG00000275675, MIR1302-5, C20orf204, F11R, ENSG00000232354, CLASP1, SERHL2, TMEM43, FTCDNL1, H4C16, NUMBL, XRCC1, TRBJ2-2, ENSG00000279340, TMEM59L, WDR59, B4GALT5, SLC29A2,
RPL31P39, COPB2-DT, VN1R96P, LRRC42, EGFLAM, DCLRE1C, ENSG00000283151, DENND6B, ATG7, MBD4, ENSG00000231707, RNA5SP276, MDM4, MINK1, KAZALD1, PELI3, IQCE, AC006974.1, LOC107986951, ACTR3, AEBP2, UFD1-AS1, GCC2, HNRNPLL, LINC02542,
ENSG00000259577, PTDSS1, BATF3, ENSG00000186184, CARNMT1, AL162384.1, BEST2, TSNARE1, AC009126.1, MECR, AL451085.1, DAB2IP, C5orf46, ARPC1A, HEXIM2-AS2, SULT1A2, NHSL3, SNORD1B, IPO9-AS1, ZNF28, AC079354.2, COG3, ENSG00000271380, MUTYH, TSHR,
CBR3, SRP9, ESS2, ATP5PD, CSPP1, STPG1, NYNRIN, LTBP2, AMACR, CYYR1, PCED1CP, TRBV12-4, AL162151.1, ENSG00000273734, LOC389602, MARCHF9, ENSG00000227857, WDR36, AL356740.2, AC073283.2, SNORD46, TCP11L1, IDNK, ENSG00000212163, SLC37A4,
SLC2A1-DT, STK35, SH2D2A, ABHD4, PPWD1, BMP4, ENSG00000203706, CORO1A, LOC124900256, TMIGD3, LRRN3, TUBGCP2, CACNA2D1, ENSG00000233318, KCNN1, DCUN1D1, TRAPPC10, MTLN, PRSS30P, AP003170.4, NUFIP2, FAM117B, ZNF684, HIPK1-AS1, AP000654.1,
REEP6, GTF3A, IGF2BP1, CACTIN, TMEM207, CARF, SNORA40, PEX11G, ZSCAN32, NDUFC2, ENSG00000232606, LMNB1, SPATA42, WNT5B, AC079942.1, PRORP, ENSG00000233975, CZIB-DT, SCNN1A, COA6, ZNF524, ROCK2, RPL15, AC244093.3, CEACAM7,
RPS12P6, A1BG-AS1, ARPP21, TTC33, TPM3, LOC101927269, HAPLN1, LRRC56, HTR3A, ABCC11, ENSG00000244061, AC015712.1, KIAA1191P2, ANO10, MTND4P6, KCTD13, DDX39B-AS1, AC126763.1, ARHGAP39, LMO2, ENSG00000254271, AL807757.2, ENSG00000225259, ACAD10, AC010735.2,
ENSG00000215878, ENSG00000273654, CLNS1AP1, MED29, ENSG00000280426, NHSL1, TENM3, EZH2, MYL12-AS1, TTC27, LOC101927914, ARID4B, SEMA3C, DAZAP1, EGOT, ENSG00000259685, MCM2, MVK, CYB5D1, AC104564.4, LRRC49, SNAI3, TOLLIP-DT, GGTA1, RBM23,
ELP4, CSNK1A1, YRDC, SNORC, SNORD15A, OTULIN, DMXL1, PEX39, PCGF2, LINC03009, ACHE, ENSG00000279594, IFI27L2, ENSG00000234087, HDAC2, HEXIM2, AC105935.1, ENSG00000279886, LCORL, LOC100288683, CHPT1, CAPN11, CYP3A7-CYP3A51P, AL357673.2, PCED1B,
ACTG1P25, EVI5, NINJ1, RIN3, HSPE1-MOB4, MED24, AL513534.2, WSCD1, PTPN1, KANSL1L, PTGR2, CHRM1-AS1, ARHGEF4-AS1, SLC5A1, AC006581.2, EOMES, AKAP12, NETO2, ENSG00000279605, KHK, GUSBP2, P3H2-AS1, SENP7, ZFAND3, NFIL3,
ENSG00000282870, COL9A2, TNFRSF11B, NUP88, LOC105375635, PRR7, CAPN10-DT, MIR181D, SLC2A1, TMPOP2, NPRL3, WNT2, PPP2R3B, ETV2, ADCY9, ENSG00000255518, USP38-DT, ABCC2, KCTD1, ENSG00000233797, UBA5, ENSG00000259054, PPRC1, ENSG00000279176, PADI2,
CENPS-CORT, ENSG00000237021, LOC105371734, ARMC7, GTF2I, SLC66A2, LRP12, AP001160.3, SVIL-AS1, ENSG00000257252, C6orf89, XPO1, RNA5SP164, SMAD7, AC079305.3, CPAMD8, ENSG00000283299, GBE1, CEACAM16, CDH1, GATD1-DT, ENSG00000198106, RWDD1, SRRM2-AS1, MAP9,
AC106874.1, AC092171.4, RNA5SP139, PSPC1, SAMD11, NAA16, CHST8, NINL, DBT, ZC3H7A, KCTD9, AC068580.1, SNX29P2, CCDC43, C1orf35, SMPD4BP, ENSG00000259677, WDR86, WBP2NL, ENSG00000223734, ENSG00000251162, FPGT, IDH3G, ENSG00000228242, ZFAND2A,
SLC22A17, ENSG00000282732, ENSG00000259586, DGCR8, RPLP2, RREB1, KAZN, AC064801.1, LINC02945, ZNF503, ATP5MK, CPNE9, ARPIN, FOLR1, AP003419.2, SLC1A3, ENSG00000235497, EPB42, ENSG00000243479, CSDC2, RNA5SP71, PODN, ZNF549, ENSG00000255050, ADIPOQ,
ENSG00000179342, TMEM179B, TSNAX-DISC1, URB1, ARHGAP26, AC005972.1, RUNDC1, PDZD9, ADAM33, IL10RA, CTSS, STAG3L3, TUBB8P7, LINC00471, C19orf73, C8orf33, MIR3143, ENSG00000228624, LINC00853, FGF12, KRTAP4-11, NFE2L1, ENSG00000240477, PSMC3, ZNF446,
CST6, PMEPA1, ALG8, ENSG00000225027, ENSG00000213839, CDH4, UBQLN1-AS1, SMG1, ENSG00000229220, ENSG00000264404, ENSG00000258411, PKNOX2-DT, GPR87, SCARB2, CIT, TM2D1, COQ7-DT, IKBKGP1, ZEB2-AS1, ENSG00000228015, BMPER, ZNF792, PRR13, RRS1-DT, CEP131,
ENSG00000255236, MAP7-AS1, MAPK8IP2, FCRL5, SNX22, GPRC5B, ENSG00000237017, LRRC74B, LOC105370645, SERBP1, PALM2AKAP2, RAB23, TRGV7, AC098614.1, RN7SL692P, COPRS, RNU6-1240P, TMC5, SMUG1, FLII, SNORD108, SYT10, LOC105379342, PLK1, UBE2Q1,
KCNK5, PARD3, ENSG00000273998, ENSG00000262583, GTF2H2C, CWC25, MTHFD2P7, DYDC2, THBS3, MYNN, ENSG00000237074, RPS18P14, HNRNPU, GLIS1, PRKACA, SNORA15B-2, DNAH17, GTPBP4, CDK3, ANKRD13B, AC010401.2, LINC00602, SAMHD1, SUV39H2, LOC100131441,
URGCP-MRPS24, AHNAK2, CDC37L1-DT, ZNF480, SLC33A1, AC004975.2, ZNF721, NAB1, XKR4, SYNE1-AS1, RP9P, DHPS, PLXDC1, GARNL3, LINC00506, SCNN1G, NFE2L1-DT, ENSG00000223745, SCN1A, ENSG00000262703, COX7A2, RPS29, TIGD6, KCNJ5, LOC124909376,
FOXP4, CRACDL, POLA1, GSTZ1, UBAP2L, PRICKLE1, ECT2, IREB2, CCND2, DNM1L, ISL1, PARP11-AS1, ADSL, ENSG00000250634, MKRN2OS, CTU2, ENSG00000260186, CERT1, TASOR, ADAMTS9, EML2, MUC1, MEGF8, ENSG00000253395, ENSG00000257433,
GSTO2, ZKSCAN2, RN7SL684P, EPHB1, STXBP4, ZNF771, PRKD2, ZSCAN16-AS1, GPATCH2, DENND2D, AC006435.1, CORO6, ZNF619, SPEN, AP001972.4, BAG6, AC073314.1, ZDHHC16, ATG101, ZNF226, AXIN1, ENSG00000236445, TAF11, ZBTB46, ABCB9,
GNL3, CAPS2, MBTPS2, PIGT, ENSG00000249240, CCDC112, IFT172, SMAP1, CLDND2, ZNF37BP, MGAT5B, PSMA2P3, CCDC183, RASL11A, HES6, PRRT3, ZFYVE1, CBX3, CCDC78, RPS6KB2, LINC00941, RPRD1B, RNU4-41P, ABHD14B, USP2-AS1,
ZCCHC18, UTRN, SNORA26, RHNO1, MYO3B-AS1, CFAP97, ZNF271P, ENSG00000275559, SLC27A3, ENSG00000269303, LRPAP1, ENSG00000228154, NPM3, ELN, H2AC17, MIR602, TRAF6, RPS27AP8, WDFY4, SPMAP2L, SLC16A6, FOXN3, ENSG00000231584, GCGR, ENSG00000230739,
RANGRF, ZNF782, ENSG00000246889, F2R, ZIC1, STARD9, BRAP, ENSG00000269921, ADRA2A, AC008543.3, BLOC1S2, ENSG00000283224, ZNF565, ENSG00000267594, PCMTD1, BTBD2, XPO7, ALG11, ENSG00000249141, PRKAG2, ZNF232-AS1, GARIN5A, ENSG00000266913, KIAA1328, ENSG00000255439,
HSD17B6, LOC730668, GPER1, MID2, FMNL1, ENSG00000229715, VCF2, RNU6-298P, WWC2-AS1, SFMBT1, FAM114A2, ENSG00000269026, KIAA1958, AP001269.4, COP1, CDH2, PTOV1, BSCL2, AC211476.2, CCDC136, RAC1, AC093752.2, GALNT11, SERPINB5, BMP7,
AC012306.2, AGBL3, IFT22, MAST1, TNKS2, EAPP, SAXO2, NXN, LOC124900217, AC125613.1, HLCS, NFXL1, NUDCD2, FARP2, MEI1, PLS1, RPA3, ENSG00000250740, ASCC1, SLC25A10, BRAF, DYNLT1, ENSG00000245322, ENSG00000260641, AL121761.1,
RPL36P7, INPP5A, SLC22A23, SFT2D1, ENSG00000229815, SLC20A2, AL359710.1, KIAA0586, ENSG00000254732, SRD5A1, RAET1E-AS1, SCN8A, METTL5, MAB21L3, LLGL1, CROCCP3, LOC105372295, METTL15, SRR, AC069542.2, HEXA-AS1, UEVLD, TAOK3, HMOX2, RAD9B,
APMAP, INTS5, ST6GALNAC6, PSD4, KRT7, MICAL3, USP43, SNORA65, HTATSF1, KIF3B, ALK, ANXA6, SPACDR, JMJD6, FKBP4P6, FABP5P3, ERICH5, SUGT1, ENSG00000271938, LINC01679, ATP1A4, ENSG00000173366, AC091820.2, ARHGAP4, NOL10,
CEP295, ACOT2, ENSG00000267512, AL353651.2, RN7SL446P, BRF1, PER3, ACTR3C, APOL6, RN7SKP222, CDH5, TBKBP1, RPL10P13, TPK1, ZNF304, NACA, DNAJA3, SRD5A3-AS1, FAM157D, RN7SL778P, DRC1, CALR3, ACTR5, PRKAA2, SELENOK,
LRWD1, MIR7157, LOC101929566, RBMX2, TRPV2, RN7SKP80, DLK2, CBX1, ENSG00000263453, AC068831.6, GTF2H1, PRKX, CC2D2A, UBE2M, PXDC1, ENSG00000144455, IL22RA1, ENSG00000250692, WDR5B, AC004691.1, RC3H1-DT, DOCK9, PPARA, LLPH-DT, RPL24P3,
FDFT1, SAP25, ENSG00000226067, RPS20P29, WDR93, NXT1, AC008659.1, LPP, NCAPD3, CHD1L, GUCA2B, TTC12-DT, BAIAP3, USH1C, SNX14, AL365295.1, SEC14L1, PPP4R4, SDHAF2, AARS1, RUNX2, LOC100419092, NDUFV2-AS1, HMGB3P22, ENSG00000260170,
LOC101928008, IFNGR2, C5orf15, MTRF1L, AC090970.2, PRAME, ENSG00000229875, MIR152, RIMS1, ATOSA, AL353743.2, LINC02366, ENSG00000267312, GRAMD2B, PPP1R15A, CYB5R1, STXBP5L, HLA-J, ZPBP2, ENSG00000237864, LRP5L, FTX, EHHADH, ZNF837, CSF1,
LOC107984643, ENSG00000279257, HHATL, ITPK1, MRPL58, TMEM223, CNTROB, UFM1, ENSG00000229944, PLAU, CPLX2, GLT8D2, CARM1, RNU1-15P, TESMIN, RAD23A, FEN1, ENSG00000235060, SLC7A11, TTLL5, SIRPB1, ZDHHC11, ENSG00000213204, PPIAP76, ZNF56P,
LOC101929488, ECD, NSMCE3, MED21, LRRC37B, ISCA2, KAT2A, AC074044.1, AC024610.2, ARHGAP24, TNP2, ENSG00000278144, AGK-DT, AL445248.1, TMEM192, AL512380.2, ENSG00000247735, KPNA7, PLXNA2, ATL3, CEP83-DT, TESC, ANG, PLCB3, COL16A1,
PCNP, KIF26B, ENSG00000196295, AC009950.1, HIKESHI, RAB12, NEK11, CPD, ASS1, HNRNPA0, SKAP2, CRYAB, PKN1, ENSG00000228144, LINC02015, CDKN2D, SDR39U1, ENSG00000279879, POMGNT1, SPTLC3, ENSG00000231072, ENSG00000283245, VPS33A, COX5A, KCTD10,
DPY19L2P2, CRNKL1, ENSG00000265460, PFN4, LINC01664, IFNL1, ENSG00000254733, APP-DT, AC091564.6, RN7SL480P, ENSG00000229666, AL596094.1, MTOR, AC124069.1, FGD5P1, SCIRT, ESAM-AS1, SH3BP2, KBTBD11-OT1, SLC35D3, ATP6V1E1, GLS, KTI12, AC010325.2, RNASEH1-DT,
PITPNM1, HTRA3, ENSG00000232947, SETD5, PSMD2, PRICKLE2, SH3PXD2A, GLTP, LINC02465, LOC105372424, RAD51B, ENSG00000258711, ENSG00000250522, ART5, FABP3, ZNF850, OFD1, KPNA6, ENSG00000228956, ENSG00000257488, WLS, ENSG00000259288, HERC5, RGL4, AGXT2,
NSMAF, CASP7, ALG12, COMT, ABCA4, LOC107984588, AL512444.1, SNORA21, AC007637.1, ENSG00000267591, RAB1B, ABCD3, MIR6807, DERL2, GTF2IRD1P1, CDC37, KIF14, RASAL3, H3C9P, DCUN1D2, MIR4638, AL513320.1, IK, RPS7, ATP6V1H,
MRPS26, DDERMMAL, XPNPEP1, ISCA1, YJU2, EXOSC2, TMEM171, MGA, REL-DT, CD164, SGO2, MIR5087, AC034206.1, RPGRIP1, FANK1, HCFC2, F5, UQCR10, LINC01820, PHIP, TRAF5, CYP2R1, SRC, ZNF606-AS1, RNU6-90P,
RNU6-1032P, RNMT, TSNAXIP1, UCK1, TSPAN13, NARF, DLL3, HEMK2, SLC25A38, ENSG00000280217, ACVR1C, PJA1, AL161937.1, STRIP2, PTPMT1, LINC03122, BTG3-AS1, FOXJ3, ABHD11, STEAP2-AS1, ZNF280D, NFKBIL1, USP5, ABCA8, SMG7,
CD160, PRDM8, NDUFA12, TRAPPC12, WDR91, ENSG00000269403, ENSG00000250540, ENSG00000233047, MIER1, MPP1, PEAK3, SEMA3F, ZKSCAN8, PTN, NAB2, ENSG00000258017, CAP1, AC020978.4, BACH2, PKP2, DHRS4L1, UNC5B, ENSG00000267150, ARHGAP42, ADAMTS15,
ENSG00000250770, OR11A1, CEBPB-AS1, LOC105374901, TMEM68, MAP7D3, AC018442.2, NDUFAF8, ENSG00000267737, PDE11A, NAV2, MIR6853, IKZF5, ENSG00000261575, POU2F1, NF1P6, ENSG00000239941, NXNL2, HGS, HROB, BCO2, ZNF737, ANKRD24, NIPSNAP1, AC012564.1,
CTRL, HSPE1P26, ENSG00000239736, SUPT20H, NGFR, ENSG00000235151, NANS, NOS1AP, NUDT6, ZFHX4, TNFRSF1A, CCR5AS, ENSG00000254644, POLR2L, ADD3, RNA5SP469, MIOS, AC022001.3, SLC35E1, NRIP2, ANLN, SS18L1, ANXA3, DYNC1H1, GNG10,
ENSG00000236347, REXO2, SPTLC1, KMT2E, ENSG00000235013, POU6F1, SLC5A4-AS1, AL645939.4, NPEPPS, LEMD2, VGLL2, GAS2L1, MARCHF6, LGMN, ENSG00000269961, MLF1, KCTD21, COX19, TATDN2, PSMA1, AC106795.3, NUDT21, ENSG00000259205, RCBTB1, PRSS36,
STEAP3, IGF1R, RYR1, ENSG00000225173, CTSA, LRP4-AS1, MEOX1, ENSG00000266707, CCDC71, RPL7P52, PLEKHH3, CITED1, GGA2, AGPAT4, KIF3C, RPP25L, STARD7, AC040914.1, RN7SL11P, FDXACB1, LLGL2, MLF1-DT, MVP, AP005329.3, RPL23AP7,
KRAS, FAM220A, ENSG00000275328, DHX37, GAPDH, AL049796.1, HTATIP2, SLC66A3, ARHGAP45, ENSG00000267436, TSHZ1, ANKRD26, ENSG00000230046, RNU6-365P, FITM2, CASQ1, LINC01115, MELTF-AS1, CRTC3, LOC102723324, LCOR, SNRPB, RBL1, WDR38, CNOT3,
ENSG00000214559, LOC101929536, ROCK1P1, PTGER3, BOD1, RN7SL285P, RNA5SP481, MAGOH-DT, SMG5, ARIH1, ENSG00000277112, ENSG00000212978, DENND6A-DT, RNU6-665P, ENSG00000280193, LMX1B-DT, ACAT2, MIR9-1, SH2B2, FAXC, LOC105374645, NT5C3B, RAB40C, FOXO3, INSYN2B,
PTCHD1, STMP1, PDE2A-AS1, TSPAN15, AL451069.2, MIR101-2, ETS1, ADIPOR2, UHMK1, ENSG00000267905, ENSG00000234476, WFDC21P, ENSG00000152926, ENSG00000226944, ABTB2, ENSG00000234535, ZNF675, ENSG00000276771, RALGPS2, HIST1H3C, ZNF516-AS1, ECEL1, ENSG00000254283, ABI2, AC243773.2

Factor: GATAD2B (GATA zinc finger domain containing 2B)
